Organism: Homo sapiens
Source: Harmonizome dataset TargetScan Predicted Conserved microRNA Targets
Set type: microRNA
Association: target gene-microRNA associations predicted using conserved miRNA seed sequences
Measurement: association by computational motif search

Genes (260):
CFL2, TM6SF1, DENND1A, IKZF4, RBMXL2, KLHL18, CORO2B, MGA, SF3B2, TMBIM1, DPH6, ADGRL4, DNAJC11, ETF1, OLFML1, SYP, FGF12, LIN52, MICU3, TOR1AIP2, ACOT11, SNED1, RPE, LPP, CRB2,
BTBD9, HINFP, UBE3A, IFFO2, PRPH2, BRSK1, MAGEH1, KIRREL2, ZNF609, DEF6, PAG1, WDFY1, GON7, ARHGEF25, KAT7, MYL4, ZBTB7B, SCNM1, KLHL29, TNFAIP8L2-SCNM1, MAP1A, CHST11, RAB11FIP5, TRIM3, ARHGEF12,
CABP7, JADE2, SCML4, S1PR3, LRRC8E, RND2, ITGA11, FBXW11, CASC3, ST3GAL3, FNIP1, PCBP4, ZNHIT6, RASSF3, MARCHF4, LDLRAD4, WBP1L, S100PBP, TENM1, OR9Q1, SLC12A6, SRGAP2, DPP6, ZNF384, GGCX,
ADAR, SOX7, KCNA6, RERE, GPR180, AQP1, CISD1, ATRN, ARF3, TFE3, NR5A1, SYT6, ZBED4, ZNF436, IPPK, SCNN1G, TRPV3, ZC2HC1C, ORMDL2, NDOR1, ILF2, DIP2C, ROBO2, OSBPL6, MBOAT2,
FKBP14, CCDC167, UBE2O, SH3KBP1, KLF13, CLHC1, JOSD1, SUMO2, CXCL10, ERLIN1, DVL3, PSEN1, ATP7A, XYLT1, TRIM39, MBD1, PROX1, PAFAH1B2, TOB1, ZDHHC20, ADD2, KIAA1755, RAB3IP, FMNL3, BACE1,
UVRAG, SORCS1, TGFBR2, TPM3, TBC1D22B, GJB1, ERLIN2, COA7, KIF3B, RCBTB2, NACC2, APH1A, NPTXR, RAB5B, MEX3C, ARFGEF3, CHTF8, GRIP2, FAM20B, CCSER2, TYW1, AKT1S1, SYNPO2, RBPJ, FOXO1,
CCDC117, CYLD, GABARAP, DGKG, CYTH1, KCNA7, ABAT, KDM7A, SYT9, BLTP3A, SMPD3, COBL, AMIGO1, CDC27, ZNF385A, PIK3R1, ABHD8, HNRNPUL2, CNOT2, NCOA3, USP12, TCEANC2, ACY1, SYNPO2L, WNT4,
RAB37, STARD7, ANKRD40, PRRX2, CDK6, HMGA1, IRAG1, FMN1, SF1, SOX12, KCNQ3, FAM228B, ARPC4-TTLL3, MED1, SRRM4, MIDEAS, SETBP1, NHSL3, MTCP1, ITGA10, POU4F1, SRGAP3, MIER2, MFHAS1, ARHGAP5,
PHF13, BMF, WDR36, ABL2, HDX, GDNF, NALF2, ZYG11B, E2F2, SORBS1, GRIN1, DMWD, SOX11, KIAA0232, FBRS, C8orf82, EBF3, NR2F2, DAGLA, CLIP3, GOSR1, TRABD2B, C6orf132, MEIS1, SMAD2,
NOL4L, GABBR2, FBXO41, SALL2, NIPA1, TPRG1, ACVR2B, IGF1R, ZNF81, KCTD11, HYCC2, ALPK3, TP53INP2, PITPNM2, KCTD21, NAV1, CBFA2T3, DLG3, SMAD4, HIPK2, METTL8, EPM2AIP1, VPS53, SH3TC2, CELF3,
ACVR1B, ZNF592, SLC48A1, PTPN14, DCX, BACH2, OLFML2A, GDF11, KLHL3, SH3PXD2A

Set: hsa-miR-3189-3p
Link: http://www.targetscan.org/cgi-bin/targetscan/vert_70/targetscan.cgi?mirg=hsa-miR-3189-3p
